Crinia signifera: curated Gene Ontology annotations
Source: UniProt-GOA
Evidence codes: IDA direct assay; ISS sequence or structural similarity

extracellular region (cellular component, GO:0005576)
- P86134 (Signiferin-4.2): located in, IDA PMID:15317042
- P86132 (Signiferin-2.2): located in, IDA PMID:15317042
- P86133 (Signiferin-4.1): located in, IDA PMID:15317042
- P86135 (Signiferin-3.1): located in, IDA PMID:15317042
- P86122 (Signiferin-4.3): located in, IDA PMID:15317042
- P86131 (Signiferin-2.1): located in, IDA PMID:15317042
- P86130 (Signiferin-1): located in, IDA PMID:15317042

defense response to Gram-positive bacterium (biological process, GO:0050830)
- P86132: involved in, IDA PMID:18601958
- P86131: involved in, IDA PMID:18601958

negative regulation of nitric-oxide synthase activity (biological process, GO:0051001)
- P86134: involved in, IDA PMID:18601958
- P86133: involved in, ISS
- P86135: involved in, IDA PMID:18601958
- P86122: involved in, IDA PMID:18601958
- P86131: involved in, IDA PMID:18601958

positive regulation of leukocyte proliferation (biological process, GO:0070665)
- P86130: involved in, IDA PMID:18601958

positive regulation of smooth muscle contraction (biological process, GO:0045987)
- P86130: involved in, IDA PMID:18601958
